Relations of Homo sapiens OVOL1 in curated interaction databases, through Pathway Commons

OVOL1 interacts with ARID3B (BioGRID) [PMID 33961781]; FAM90A1 (IntAct/BioGRID) [PMID 32296183]; HDAC1 (BioGRID) [PMID 17311813]; HDAC2 (BioGRID) [PMID 17311813]; HDAC3 (BioGRID) [PMID 17311813]; LMNB2 (IntAct/BioGRID) [PMID 32296183]; MAFF (IntAct/BioGRID) [PMID 21988832]; RIGI (BioGRID) [PMID 32513696]; SMAD7 (BioGRID) [PMID 35484112]; SUFU (IntAct/BioGRID) [PMID 28514442, 33961781]; TOP3B (BioGRID) [PMID 35748872].